RNA 3'-End Processing (GO:0031123)
Homo sapiens, Enrichr library GO Biological Process 2026

Set type: genes annotated to a Gene Ontology biological process
Resource: http://www.geneontology.org/

Genes (58):
PNPT1, CPSF6, TRMT10C, INTS8, SUPV3L1, SYMPK, CPSF7, INTS6, TUT1, NCBP1, CPSF2, CPSF4, INTS12, TENT4A, HSD17B10, LIN28A, FIP1L1, TUT4, INTS6L, NCBP2, ZCCHC8, REXO1, CSTF3, PAPOLA, INTS2,
RPRD1B, TOE1, PAF1, TENT4B, ELAC1, INTS9, TUT7, RPRD2, INTS5, PTCD1, LEO1, CLP1, REXO5, SSB, CSTF2, USB1, SAGE1, TRNT1, WDR33, MBLAC1, MTPAP, CPSF1, RPRD1A, CPSF3, TENT2,
CDC73, INTS7, LIN28B, INTS11, ERI1, ELAC2, INTS14, NUDT21
